# Rubinstein-Taybi syndrome

Organism: Homo sapiens
Source: GenCC gene-disease validity submissions

Genes (2):
- CREBBP (CREB binding lysine acetyltransferase): definitive (autosomal dominant, ClinGen) PMID:9294190 PMID:11331617; definitive (autosomal dominant, Illumina) PMID:9949198 PMID:18792986
- EP300 (EP300 lysine acetyltransferase): definitive (autosomal dominant, Illumina) PMID:9590171 PMID:15706485

Identifier: MONDO:0019188
